congenital disorder of glycosylation type IIe
Xenopus tropicalis, Alliance of Genome Resources disease annotations

A congenital disorder of glycosylation type II that has material basis in a mutation of the COG7 gene on chromosome 16p12.2.

Identifier: DOID:0070257
Synonyms: carbohydrate deficient glycoprotein syndrome type IIe; CDG2E; CDG IIE; CDGIIE; CDG syndrome type IIe; COG7-CDG
Parent terms: is a congenital disorder of glycosylation type II; is a autosomal recessive disease
Evidence codes: IEA electronic annotation

Associated genes (1):
- cog7 (component of oligomeric golgi complex 7): implicated via orthology, IEA based on COG7 (Hsa), Cog7 (Dme)
